Organism: Homo sapiens
Source: ChEA3 tissue library, circulatory
Content: genes co-expressed with the factor in samples of this tissue

Co-expressed genes (300):
ZNF876P, RP11-175P13.3, THAP9, GLRA3, ATP5MGP4, RPL23AP52, RPL36P16, GRM4, PRMT8, RPS23P10, ST13P21, GPX6, RP11-669B18.1, AGBL1, CACNG2, RPL9P30, GAPDHP39, CLCN3P1, OR7A5, POU5F1P5, SLFN14, WSCD2, SYF2P2, NPM1P45, RP11-697N18.2,
RPL21P67, RP11-665C16.1, RP11-123M21.2, RPL36AP41, RPL7P45, SYT10, CTD-2017C7.3, RP11-573G6.2, CTD-2666L21.1, RP11-254G11.1, RPS27AP1, ATP8A2P3, RPL23AP15, RP11-744K17.8, TMPRSS15, RPL21P71, RPL13AP17, AC105402.2, RP11-507K13.4, RP11-278C7.1, INSL4, SLC25A5P4, RPS23P7, PLA2G4E, LRRC37A5P,
RP11-448N11.2, RPL5P33, SEPTIN7P1, ZNF214, PKD1L3, RP11-384C12.1, ADAM3A, RPS3AP32, NANOGNB, RP11-144O23.8, RP3-522P13.1, RP11-56B16.2, AC104651.2, RP11-333A23.1, SLC6A12, EEF1B2P2, NPM1P37, ZP2, RP11-448G4.2, ZNF737, C4orf50, KRT18P37, MAGOH3P, RP11-83M16.3, RP11-477G18.2,
KLF17, SLC18A1, LILRP1, MMP13, CTD-2410N18.1, DUTP1, RPL7P56, RP11-760D2.13, ATP5MGP3, AC011933.2, XAGE5, RP3-455H14.1, RPL7P24, RP11-29O13.1, EEF1GP4, NDUFAF4P2, RP11-477G18.1, CTD-3145H4.1, RP11-90E9.1, DAPL1, AF196972.4, RPL7P6, PSMD8P1, AC009263.2, KRT18P7,
RP11-560B16.5, FDPSP3, RBM8B, RP11-809H16.3, IGHV3-16, ATP6V0E1P2, RP11-449L13.2, RP11-213G2.5, RPS7P15, CTC-523E23.10, HNRNPKP2, RBISP1, SLC6A2, GLULP6, DNAJA1P1, MED15P7, AP000866.1, DSG4, MED28P8, RPL23AP85, SEPTIN14P1, OR4F5, SPCS2P3, NLRP13, TSGA13,
OR4F4, RP11-429P7.1, HYAL4, RPL21P111, RP11-552J9.9, RP11-359P18.1, SDAD1P3, RP11-321L2.3, AP000275.64, RP11-170L3.7, SPAG11A, TBC1D26, AP1B1P1, HMGB1P42, COX6A1P3, ARL2BPP6, SEPTIN14P24, AC011998.2, AP000593.5, MYOZ3, OR4F17, OR11K2P, RP11-486M3.2, THAP12P5, ABCD1P2,
HNRNPDLP2, RNASEH1P2, HMGB1P26, CTD-2158P22.4, RP11-812E19.5, OR5AZ1P, USP8P1, TPT1P14, C14orf39, XXBAC-BPGBPG24O18.1, RP11-1036F1.1, OSTCP6, HMGN2P19, MTND2P31, RPL23AP29, SLC25A5P8, RP11-407P15.1, C12orf56, RP11-42O15.2, RP11-571F15.3, RP11-382N13.3, RP11-1084J3.1, TUBAP4, SERPINB5, NPM1P28,
RPS7P13, CTC-454I21.3, PTPN2P1, CTB-1144G6.5, EIF4EP5, AC073465.1, SUMO2P20, MDGA2, TPTE, HNRNPA1P73, RP11-1021N1.1, RPS3AP14, SEPTIN7P5, PAICSP3, HAUS1P2, HMGB1P48, ACSBG2, RP11-77G22.2, RP11-84C10.1, SEPTIN7P4, UBE2NP1, AKAP17BP, CELA3A, SDAD1P2, PSMC1P11,
DCAF13P3, OXT, ERHP1, RP5-837M10.1, SORCS3, RP11-156F23.2, AP000654.5, DCAF13P1, NECTIN4, AC092573.2, RPF2P1, TPTE2, RP11-142C4.4, RP11-379B18.1, PON1, RP11-701I24.1, UBA52P3, OSTCP2, DENND10P1, EEF1B2P7, DPP10, GNG5B, RP11-400K9.2, NPM1P12, RP11-522B15.6,
GLRX3P2, RPS12P28, CYP51A1P1, GRM5, AD000091.3, ATP5MC2P1, VPS26AP1, VDAC1P11, ABCA17P, RPS3P7, RPL3P12, ITIH1, RPLP0P7, RP11-500M8.6, RPL12P25, RPS8P10, RP11-1166P10.6, RP11-456J20.1, RP5-878I13.1, VSX1, H2AZP3, CFAP299, RPS7P5, AC007229.3, RBMS2P1,
PSMD12P1, AC108039.1, CNOT7P1, CD46P1, YWHAZP4, TRIM60P14, PPIAP19, HMGN2P6, RP11-805L22.2, YWHAZP5, RPL5P12, CFL1P6, TMPRSS12, RPL9P2, RP11-417L14.1, ZNF565, RP11-136I13.1, ST13P10, LIPT1, CTD-3131K8.1, RP13-926M18.1, TXNP5, ST13P12, RGPD4, STMN1P1,
HDAC1P2, ANKFN1, CTC-512J14.5, RAB41, ALDOAP1, ZNF812P, BCAP31P1, RP11-651P23.2, RP11-481K9.4, SDR42E1, SNX6P1, RP1-309K20.6, RP11-983G14.3, CLIC1P1, RP11-700P18.1, CH17-39B16.1, STPG2, PRSS55, KRT18P55, RPL26P37, USP9YP4, CLDN22, HNRNPA1P58, RP11-1018J11.1, RP11-214N15.5

Transcription factor: ZNF420 (zinc finger protein 420)
